mitochondrial tRNA wobble uridine modification
Gallus gallus, Gene Ontology annotations

The process in which a uridine in position 34 of a mitochondrial tRNA is post-transcriptionally modified.

Identifier: GO:0070899
Parent terms: is a tRNA wobble uridine modification; is a mitochondrial tRNA modification
Child terms with annotated genes: mitochondrial tRNA wobble position uridine thiolation (1)
Aspect: biological process
Evidence codes: IBA biological aspect of ancestor; IEA electronic annotation

Genes annotated directly (2):
- GTPBP3 (GTP binding protein 3 (mitochondrial)): involved in, IEA
- MTO1 (mitochondrial tRNA translation optimization 1): involved in, IBA; IEA

Further genes annotated to more specific terms (1):
TRMU
